Organism: Homo sapiens
Source: GTRD 20.06 (part 4 of 4)
Method: at least one ChIP-seq meta-cluster of the factor in the promoter, -1000 to +100 bp from the transcription start site

Bound genes, continued:
CXorf58, STIMATE, HEXD, MRM2, NIPAL1, PPL, KIF2A, MMS19, ENSG00000228146, LBH, WASHC3, PLEKHF2, SYAP1, TMCO6, TMEM237, RPL10, SMG1P3, ZNF793-AS1, ACSL1, CASP7, EXT2, NISCH, DUOX1, SNIP1, RPL35A,
ENSG00000228175, UBE2M, TOMM5, PPIP5K2, CAP1P2, APEX1, MITF, TBCD, APRG1, SAMM50, OGA, TRPV3, ENO1-AS1, SASS6, NUDCD2, IPO4, MGRN1, SGK3, SNHG17, ENSG00000214826, ENSG00000263219, MIR1538, MCTS2, MIR4515, ENSG00000252839,
PLEKHH2, FAM76A, KRCC1, SMUG1, PRORSD1P, ENSG00000174408, HINT1, WRAP53, CSRNP2, ENSG00000277922, ENSG00000213561, NBPF3, CCSAP, CKB, ENSG00000283590, MIR4458HG, ENSG00000235082, INSIG1, PTPN18, SLC25A5-AS1, DBIL5P, TCAF1, BRME1, CKS1B, ANGPT1,
NOP9, RN7SL705P, CALR3, RYK, NDUFAF5, TCEANC2, AP000640.1, ZNF609, TTPAL, BEND5, DNAJC17, PCYOX1, CEP85, ELAPOR2, UBE2B, HNRNPUL2, NT5C2, CRISPLD2, LFNG, GNAL, MCF2L, NEMP2, RN7SL242P, CUTC, C19orf25,
PPM1F, LINC01210, GLULP1, ENSG00000249673, PRKAB1, ENSG00000248118, C9orf43, SRCAP, AC093503.1, IGF2R, TNFAIP3, MYL12B, AL035427.1, TLE5, ENSG00000224078, WDR25, MID1IP1, OTULIN-DT, GRB2, SMAD2, VIPAS39, EARS2, ENSG00000254929, ASAH1, SHOX2,
RAB30-DT, IARS1, SNORA78, ENSG00000234556, TNRC6B, SLC39A4, ENSG00000283143, SEC61G, SFT2D1, DAPK2, SVBP, PRRT1, CAPZA2, IGLVI-42, MPLKIP, TTC38, ACSBG1, AC244453.2, ENSG00000259641, MAP7D3, PAPOLA, DHX33, ZFTRAF1, ZNF721, LINGO3,
MIR657, DGCR6L, AL645941.1, LRRC15, ENSG00000233766, ITFG2-AS1, TAB3, GLIS3, CACFD1, HSPA5, SHF, IRAK1BP1, MTREX, H2AC17, CKLF, KCTD5, CYTH3, ENSG00000245958, CNPPD1, GPN1, SNORA57, KDM5B, AC003986.2, CWH43, IL17RD,
CLDN4, ENSG00000196605, TCP1, SNORD60, AL080276.2, ENSG00000259425, MTRFR, RPS16, LINC02621, ENSG00000257125, TMEM203, MIDN, AL353771.1, LRP3, FLJ30679, SACM1L, CENPU, ENSG00000233797, GAB3, LOC283683, AC027801.4, GON4L, GREB1, ENSG00000283369, LINC00868,
ENSG00000259424, PSMC3IP, H4C3, ZNF367, API5, LOC100419847, SLC25A44, AC091212.1, TTLL5, ZNF717, MAST4, ENSG00000237643, DEUP1, H4C11, ENSG00000226212, ZNF774, MLLT1, KIF11, ZCWPW2, RNU6-1170P, LINC01547, PLXNC1, RPL21P92, ZIK1, LMNA,
MIOS, ENSG00000279744, ENSG00000256196, PRSS23, AC126175.2, RC3H1, CCNYL2, RUNX3, TERB1, SYN3, ZNF239, ZFAS1, SEC24B, ENSG00000176933, WSB1, DHH-AS1, USP10, DNAJB14, LOC100652758, ARB2A, CCDC92, PVR, MIR4733HG, OGT, B3GNT2,
TARBP2, H2BC11, ANXA2R, PTS, AL513164.1, OGFOD3, ZFAND2A, AC093249.2, ENSG00000278952, DPH7, HIPK1, VPS16, RNA5S6, AC130371.2, MEOX2, RPS11P4, SAP30-DT, KAT8, PIP4K2C, TRAPPC2B, TMED5, C6orf47, PTRH2, TOM1L2, KDM4D,
PPP3CB-AS1, ENSG00000063587, ENSG00000262651, KLHDC4, ENSG00000250848, ZSCAN9, NSUN4, AC010271.2, MIR378C, TGFBR1, ITGB1-DT, ZNF483, ETFDH, PSG7, SGO1, MYLK2, ZBTB11-AS1, BSG, ODC1, ENSG00000271361, MIR3155A, GTF2IP12, CPSF6, AP005264.3, DYNLRB2,
SNX6, LRRC8D, CACNA2D4, COPB1, SNORD58B, ZFYVE9, MINDY2-DT, ENSG00000272657, NOC3L, DNAH10, ENSG00000254536, FAF2, TSPAN4, KRI1, MRPS34, ENSG00000186301, EIF3LP2, GABRE, MTHFSD, NMRK1, GARIN1B, CGN, ENSG00000267321, CLEC5A, ENSG00000258633,
GARS1, SNORD124, DUSP28, DRAP1, SLC38A10, HBS1L, SEC23A, ZNF252P-AS1, UBE2Z, CIMAP1D, KCNH5, MEGF11, VPS28, ENSG00000239969, MRPL36, GNAI2, TFAP2A, DLGAP2, MTARC2, IFT52, NEMP2-DT, ZNF518A, ENSG00000162840, LOC105372480, TRIP11,
ENSG00000259826, KIFC3, ENSG00000236894, ITPKC, CARD11, CELF1, CHRNA7, C1QTNF1, LRG1, DCST2, FNTB, TRAF2, P4HA2, C2orf15, NUP88, RNU6-336P, PSMD2, PTP4A2, ATAD2, CCNT1, SF3B4, CDCA4, ENSG00000280671, CASP6, AGBL5-AS1,
LINC02071, NOD2, GEMIN6, TBPL1, BLOC1S2, TPX2, ENSG00000279087, QDPR, AMPD3, PRMT5, ZNF271P, EEPD1, CREBZF, CACNB1, MORN2, NRF1, MATR3, OSCAR, SNF8, ENSG00000258566, NPEPPSP1, RNU6-370P, LAMTOR5-AS1, KIF1B, DENND4B,
SORT1, DENR, TIMMDC1, ENSG00000280295, LOC105373757, TSLIG1, GLI2, XRN1, STARD4, METTL15, RBP1, TPRKB, ADGRD1, RPS28, FBXO21, ENSG00000230079, APH1B, MSANTD3, NDUFS3, BFSP2, ENSG00000226766, ACOX1, ENSG00000267699, ZNF761, APPBP2,
SPPL2B, SLC25A5, RN7SL83P, CYBA, CCDC25, KIAA1586, DAO, GTF3A, VPS51P5, ENSG00000228791, SLC35A4, OR5J7P, AC114271.1, BZW2, RNASEK, ENSG00000279581, METAP1D, ENSG00000280367, CFAP210, ATP2A3, ZFP69, XNDC1N, AC022034.4, KCNK12, TFIP11-DT,
EDC4, RBFOX2, ANKRD40, PRPH2, RNU6-118P, NEK7, SACK1B, UBIAD1, MIR3180-5, BCL7A, TAF4B, AMBRA1, PNPLA4, LOC124905173, TRIM28, LINC00467, CARD10, SMPD4, ARHGEF18, SNORD45C, ATP8B3, TNFRSF21, RPLP0, TMEM217, BABAM2-AS2,
AKNA, ENSG00000259341, AC018809.2, DNAH8, CCT4, AC006116.9, RAB25, FOLR3, RTN4RL1, LOC100507250, RXYLT1, NPPB, ENSG00000279273, TUNAR, GPN3, EFHD1, ZNF714, PRSS51, RNGTT, ARHGEF15, DHX16, CRIM1, SPRING1, ENSG00000231304, DRC3,
AP3B1, RN7SL88P, GATAD1, PROCR, PSMF1, MAP2K4, C10orf95-AS1, TRIM23, ZNF253, PRKAG1, PGRMC2, FEM1B, ITK, ENSG00000234515, PLSCR4, NUDT6, ENSG00000283580, CSE1L-DT, PROX1-AS1, ENSG00000124224, SEC22B, LRRC20, RPS6KC1, WARS2, TAPT1,
POMGNT1, KCNQ2, IRF2BP2, RMP64, PARD3B, NOAZFP, CCDC18, SMAP2, TMPOP2, TACO1, PLEKHM2, AP2A2, USF1, GTF2A1, MIR2467, SAE1, TSN, AC113391.2, ROBO4, AC027031.2, AHSA2P, STAT6, ENSG00000224467, DNM1, ENSG00000263020,
ENSG00000229228, ENSG00000272894, SBDS, ZNF524, ATP13A2, MLLT10, ACBD5, AC090971.1, ZNF839, ENSG00000253917, ENSG00000258881, ADAM9, ATP4A, SMPD4P2, CAMTA1, ANKRD13A, ENSG00000141979, TEX2, RNA5SP82, KIAA0319L, RFK, FITM2, ENSG00000272721, MIR4711, ZNF507,
RFC3, CHERP, ZNF23, RHOA, ENSG00000257135, MCL1, MIR1272, ZNF300, ZNF320, EP300, FAAH, BCYRN1, RNU6-930P, NUP160, ZIM2-AS1, RPAP1, COX4I1, BRI3, LRP5, ENSG00000283189, ENSG00000280852, RBPMS, FAHD1, PAX2, NORAD,
PIGG, LCT, NAA30, PGBD5, ANK3, NLRX1, POLR2J4, ENSG00000256861, NLRP11, CNGA4, SNORD42B, BCRP8, EMC4, SACK1D, TOX-DT, NUP188, ANKZF1, AP003119.3, ENSG00000214812, ZNF32, WDR47, DDX23, RPS24P5, ACAD8, ENSG00000169084,
ZNF563, MYO1D, LRRC51, TRGV8, NBR2, LOC105377134, ITGA2, GRWD1, HMGXB3, SLC1A5, KLHL22, NFKB1, YIPF7, GIT1, EIF2D, SNHG4, ENSG00000259164, S100A15A, PUS1, TXNL1, EFTUD2, ARV1, FAM187A, ENSG00000176912, PURA,
FRYL, ANKHD1, RPAIN, ANAPC5, AQP6, VAX2, RPL26, ZNF326, CARHSP1, LINC01191, SELENOW, RUVBL1-AS1, PDXDC1, DERL2, NEMF, NCK2, PPFIA1, PPFIA3, CLIC1, CCT6A, SPMIP7, PMEL, WBP4, LLPH-DT, MIR762HG,
AL133343.1, PRPS1, ELMOD3, UTP25, RNU2-37P, AGGF1, SVIP, LITATS1, RIPK2, CHROMR, POT1, PLEKHF1, PPP4R3B, ATF6, ENSG00000259464, RNVU1-23, FAM114A2, LERFS, NSMCE3, ZYX, TBC1D22A, MTMR11, AC231533.1, PYGO1, MARK3,
DEPDC1, TULP3, TXLNG, EFHC1, BTN2A3P, CDK16, AC103858.1, ZNF207, MFN1, PI4KA, AC015802.4, NUP37, PHF21A, ATF1, MAGI2, ALOXE3, CCDC87, MIR4256, ENKD1, GOPC, DOCK8, SMIM20, RNF7, SARS1, RNA5SP225,
ACVR1, POLL, SUCLG2-DT, GTF3C1, TUBA1B, WASH3P, AC084291.1, IFT25, PLXNA2, FDFT1, DNAJC9-AS1, RANBP3-DT, ENSG00000235997, DNAH17, C15orf61, CD33, DLL1, ENSG00000281126, CDC34, HES6, SEC31A, HAND2-AS1, LACRT, PDK1, ZNF25-DT,
COX6A1, ETV3, RN7SL698P, ARHGEF19, MIR4453HG, C1orf220, ENSG00000234518, SDHAF3, ZBTB11, ABCB8, AC020909.3, LSS, L2HGDH, FLNA, USP45, COP1, SPART, MYRF, APLP2, ENSG00000167774, ZNF500, CIZ1, RPL27, CPAMD8, SLC30A3,
ENSG00000271980, POMP, TFIP11, THOC5, MAPK9-DT, IRGQ, ENSG00000257476, MIR3189, MARS2, THRB, AL135905.1, CELA3B, PIK3C2B, ZNF816-ZNF321P, SMG5, DOP1A, ZNF570, TP53I11, PRKCQ, ZMAT5, TM9SF2, CD6, RUVBL2, CMTM6, CALN1,
PPP1R21, ADSL, MON2, ZNF844, ANAPC10, ENSG00000260282, ENSG00000277830, BRD7, SERPINI1, PGD, UQCC4, EXOSC10, POLR3A, ELOVL6, ADAM11, PPP5C, EGLN2, IDNK, SNRNP70, PRPF38A, RTCA, MPPE1, SYNRG, CDHR2, UPRT,
CD63-AS1, GNL1, SMG7, LTO1, PMPCA, FRS2, COMMD3-BMI1, ENSG00000264029, HSF4, PTK2B, DAG1, PALB2, NUDT5, ADGRE5, Z93241.1, OTULIN, PAWR, SPATA17, ENSG00000272525, DONSON, H2BC12, ETV6, ENSG00000228015, AC027031.1, EIF3F,
SLC22A23, RMDN1, DDX19A, RNVU1-7, LYPLAL1, LNP1, ENSG00000200084, CHTF8, RMND1, KDM4B, UBALD2, ERGIC2, HCG18, ENSG00000281359, AC128709.1, TCEA2, KLK2, EIF2B4, ZNF580, GOLPH3, DKC1, PSMD14-DT, SEC22A, NRBP1, PSMC4,
UBR5, IL2RB, TSC22D2, COMMD9, LEF1-AS1, TTC23-AS1, SPECC1, JAGN1, CHPF2, ATP5MF-PTCD1, MIR4754, ASCC1, ENSG00000273015, PPP6R3, MARK4, GAPLINC, CAND1, DDX49, ZNF347, THOC3, TMUB1, AC008083.3, NTMT1, PPP3CB, ZNF425,
ENSG00000282024, MTA1, RAN, CNIH4, AFF3, TSLIG2, CPB2, TSSK6, MCRS1, CCDC80, ENSG00000130703, RASSF3-AS1, SIRT6, MLXIPL, ENSG00000255568, AC127002.2, IGF2BP2, TRIM50, RAP2C-AS1, AL138995.1, ESR2, DYM, SMPD1, TEAD3, AC002398.1,
ENSG00000261431, RBM15-AS1, IGHV1-3, CNOT10, ENSG00000254271, SELENOK, SLC20A1, MRFAP1L1, MIR4659A, WAS, LOC124902629, G6PC3, RPL37, GUK1, PIAS3, ENSG00000267426, DDX19A-DT, SEC61A1, TICAM1, WWOX, ENSG00000277766, TRIM46, TPTE, TMEM38B, BDP1,
ZNF252P, PSMC3, CHI3L1, AHSA1, WRNIP1, AP5B1, FAF1, ARHGDIA, STX18, PACRGL, ADD1, DIS3L-AS1, MDGA1, BCL9, TXNRD2, ZHX1-C8orf76, SCARNA22, ENSG00000260469, ZMYND19, DYNLT1, ZNF670-ZNF695, USPL1, BABAM2, RNF4, PROS1,
MRPS25, RN7SL304P, FAH, CTNNB1, LEPROTL1, NCOA1, ANKRD11, RPL6, PCBP1-AS1, MRM3, CATSPERG, CSE1L, SLAMF9, TKTL2, ENSG00000237021, C1QBP, POMK, RNF43, TMEM209, C2, AL162595.2, XIAP, PUS3, NIBAN1, FGGY,
SELPLG, SEC11A, ENSG00000239912, ANK1, CMTR1, GATB, ENSG00000258011, IDE, LINC01511, ENSG00000279220, ADGRG7, RPS14, SMPD2, UBA1, WDR93, ENSG00000274322, ENSG00000279638, SKIL, SDHAF1, ENSG00000236269, PWP1, ENSG00000103472, KDM1A, PEAK1, TEP1,
AC092070.3, ZRANB2-DT, RUSF1, AZI2, CCT8, KDM5A, ENSG00000229947, PEX2, POLB, TSTD2, LOC124900339, MARCHF8, AL355490.2, PRRC2B, FER, AIMP1, RPL7P60, RRP12, ENSG00000271569, SPON2, TAX1BP1, MBD2, RFX2, ENSG00000278050, MED8,
ENSG00000144785, SLC24A1, ENSG00000233806, H2AC13, ENSG00000270024, SAP18, SNX14, TMEM116, ENSG00000228288, ROMO1, PSMB7, ZNF569, UBB, ANKRD36, KRT10, UBXN2A, HORMAD1, POLR1F, GPT, PABPN1, NOMO3, PRR5, FKBP7, AC008764.7, CLOCK,
EIF3J, AC092675.2, RNU6-250P, CCDC134, MAGI3, KATNAL1, ENSG00000253445, EXOC7, ZNF148, STARD5, UBE2E3, HHATL, SPG11, ENSG00000243930, NPHP3-ACAD11, FSAF1, NDST2, GTF3C6, ARGLU1, ENSG00000141858, FLOT2, CCDC14, TAB1, AC005342.1, BBS4,
TANK, AOC4P, ENSG00000254265, GNPAT, MIR153-2, AK1, PTPRA, MAGI2-AS3, SYNE1, ENSG00000262879, ENSG00000224988, EIF2S2, TMEM14B-DT, GPS2, PSMD8, POLE, ENSG00000242759, ADCY6, PURG, RN7SL487P, NSMAF, L3MBTL4, MSMO1, MRRF, FRMPD2,
SGTA, ENSG00000277447, C5orf24, TRIAP1, ERP44, ENSG00000244627, ACSS2, ZKSCAN5, ZNF568, ZNF823, ARHGAP35, RPL37A-DT, CLSTN3, CEP152, ACTR1A, LDLR, SLC9A3-OT1, PTGFRN, ENSG00000253079, SESN3, KLHDC8A, TTBK2, RN7SL525P, RNF130, PET117,
HMG20A, LENG8, ENSG00000258527, DYNC2I1, JRKL, NDFIP1, PLEKHB2, PGAP4, SAXO3, ZNF445, AL590714.1, RNA5SP49, BMPR2, CSF1R, ZSWIM1, LOC124902013, ZNF304, GPALPP1, AC079801.1, MYO1B, NDUFA7, NUTM2A-AS1, TBC1D31, PSPC1, PIM2,
NDUFA10, SPC24, AC011474.2, ENSG00000259675, SLC9B1, LMNTD2, GPATCH4, EXOC5, PCNT, FAM120B, ABHD14A, RPL8, FNTA, PPP1CB, ENSG00000283563, ZNF574, GDF11, ENSG00000259924, ENSG00000249141, TCHP, BRD3OS, ENSG00000257433, RN7SL240P, VILL, PMAIP1,
PDE6D, ENSG00000280675, RPL37P1, PARD6B, BBS7, EEF1A1P23, MCPH1, ARHGEF37, NDUFV2, CEP164, NKAPP1, IMPA1, TCF7L1, LOC102724178, TPD52L2, SNHG21, AC012306.2, SPSB3, SCARNA17, RAB11A, MTG2, ENSG00000269026, ENSG00000233827, PARP4, MIR4262,
CDC20B, AFG2B, LOC105374655, METTL2B, MIR4479, AL359475.1, CDIN1, RIOK1, METTL16, EPB41L3, ITGB4, CCDC112, FAM135A, COX6CP14, RN7SL549P, NUPR1, RBM8A, RBKS, PKIB, CFL1, SPOCK1, SLC35H1, ENSG00000181222, IMP4, TRMO,
GXYLT1, FAM66C, SNHG11, CDC42SE1, AC013394.1, HCCS, ZNF800, NTRK2, DNAJC25-GNG10, SENP1, PNPLA2, ACSF3, SYP, STX17, RESF1, ECI1, TMEM222, MTBP, AC064836.3, ANO9, VCF2, SF3B1, AKAP7, AC118553.1, ENSG00000225839,
RPRD1B, ENSG00000229388, ENSG00000259349, RNA5SP155, MMP11, STT3B, ZNF99, GLMP, HSD17B11, ZNF551, BFAR, FOSL2, POLE4, SFMBT1, ENSG00000258785, SLC9A5, SPINK5, MIR6780B, GORAB, SAMD14, LAMB1, JMJD6, ZSCAN31, AP001615.1, PRSS27,
ZC3H4, NUBP2, SERF2, GAA, CBFB, SULT6B1, ENSG00000280426, CDCA7, ENSG00000272693, IGLV6-57, PTHLH, RNF14, AL136301.1, PSMB5, ATXN2, NSD2, ZBTB26, TDRKH, ZNF614, ENSG00000265257, IZUMO4, LINC02432, CC2D1A, LIN28B, EIF2A,
UBE2Q1, OGDH, GNS, ADCY9, LINC02226, CAMSAP1, LOC124906209, DTWD1, ACYP1, RNU6-9, DDX52, ENSG00000251038, SSPOP, RLIMP2, DDX18, LDB1, MYH10, REST, ENSG00000257989, AC108134.2, MTMR9, ORC6, PRMT9, PDE11A, NADK,
CCNG1, ENSG00000276784, CLIP1, ENSG00000263212, PABPC1, NOL4L, IRAK4, STK3, EEF1E1, POLR2G, ENSG00000271918, BRS3, AC087260.1, LINC02983, CLTA, COMMD1, PRKG1, WDR43, TRIM25, ANKRD50, MROH8, TBP, CWC25, KBTBD6-DT, ENSG00000255992,
MTPAP, AC011511.3, NOP53, SHLD3, CYSTM1, TOB2, SPRED1, HCCS-DT, FAM53B, EBI3, RHOBTB3, PGM2, LINC02734, ASB8, IRS1, RAB11FIP1, ENSG00000250716, DRC8, SIGLEC11, GRK2, GSTCD, ATE1, SAXO2, SNX19, ENSG00000236153,
SLC37A1, ENSG00000252410, TMEM132A, ABCA7, VRTN, MMUT, DDX24, BTBD7, TRPM2, GYG1, ZNF485, NBPF15, IQCB1, TUBGCP4, RDH11, TYW2, ENSG00000275956, BMERB1, ENSG00000282728, NT5M, RPL11, MRPL3, AKAP17A, TAMALIN, PDLIM1,
TRIM59, PKD2L2, MIX23, ENSG00000234279, ENSG00000283269, TMEM40, POLR2B, BORA, ECT2, ENSG00000272562, COG5, ACE, TIMM50, ACTR8, SNORD12C, PCED1A, PCDH1, ENSG00000231470, MFN2, USP8, RBM42, MHENCR, CHID1, AC104187.1, PNCK,
PSMC2, PIGF, C8orf88, FGD6, CUEDC1, ALDH7A1, DDI2, KTN1, ATG12, ENSG00000271985, NDUFB6, PARAIL, RHOT2, SLC8B1, NAGK, TOR1A, FXN, MIR30C1, SREK1, SLC35B1, USP35, SIGMAR1, POLR2J3-UPK3BL2, EPC2, CCDC163,
LOC124900188, PRKAR1B-AS1, DMTF1-AS1, PEX3, ADARB2, NUCLEOLIN, AC008735.2, PHACTR4, RAB1B, NPTX2, APAF1, HPRT1, ZNF460, GNPTAB, SWT1, PRNP, LTA4H, SLC71A1, ENSG00000254547, MACROH2A1, TCAM1P, TRAF7, ESS2, PLSCR3, DCTN2,
SLC6A12, APBB3, BBS7-DT, ENSG00000275942, TEX10, RNPC3-DT, PUM2, CCDC3, KMT5B, CDPF1, CCDC77, DNAJB5-DT, LIG4, ENSG00000254635, NIPAL2, ENSG00000249410, ACCS, WAC, ADGRE3, CD247, SCAMP2, PFDN6, PPIL6, TRIM44, ZNF799,
OPA1, TCOF1, PPP1R14B, ZFP30, CC2D1B, SNRNP48, RFX3, TYW3, ZNF681, NDUFB5, WBP2, SATB2, KATNIP, RP9, CARMIL3, APRT, ANKRD20A11P, EXOC6B, IARS2, PAIP1, LAMTOR4, ENSG00000266227, KCNAB2, LINC01554, ENSG00000256898,
ZFPM1, ENSG00000273432, NKIRAS2, AC022364.1, SIMC1, PPP2R5C, SYNGR2, SLC71A3P, PARG, FUZ, NLE1, ENSG00000253603, SIPA1L3, LBR, MTHFD2L, UNC13D, MAML1, ZFP14, AFG2A, RPS23, CAPG, PDE4DIPP6, NBPF25P, RFFL, OIT3,
PTGIS, MIR338, RNF26, NUDT19, CARD8, TWF2, GGA2, RPS15, MYBPC2, LAPTM4B, RCBTB1, PRKCZ, GOSR1, BTN3A3, UEVLD, DCAF7, PLA2G4C-AS1, UBE2Q2P1, SYS1, MEGF8, ENSG00000213904, BMAL1, HSF2BP, CAPN12, ZCCHC10P1,
EFCAB14, MBTPS2, ENSG00000240429, DNAJC24, CPNE1, DDOST, MYB, NDUFA5, AC006111.1, AC010463.2, ENSG00000273734, YTHDF1, R3HDM2, AC105345.1, CYP2R1, HEXA-AS1, BX323046.1, ACTN3, SNAPC3, LRIG2-DT, RN7SL604P, HSPA8, BRK1, LOC124901525, LINC02572,
TAPBPL, LOC124906685, AL359771.1, ENSG00000224311, AP001094.2, DDX51, WIPI2, HERC3, HADH, ZBED11, UCKL1, MRPS10, TULP4, SNORD96A, CCKBR, HSBP1, ENSG00000246095, ICAM1, COL6A1, ENSG00000228957, ENSG00000267385, LONP2, CENPA, PLXNB2, FAM153A,
ZC2HC1C, MIR34AHG, ENSG00000215838, HMGB2, ENSG00000233225, CHML, PMP22, LDLRAD4-AS3, ENSG00000212127, LCNL1, COX5A, ENSG00000272647, ETFRF1, PPP1R16A, LINC01282, MIR132, ENSG00000228782, SLC27A4, UBXN7, GRM4, ZNF649, MALT1, AFG3L2, YIPF1, HUWE1,
CCDC8, ZNF623, PITPNA-AS1, CDH13-AS2, CLIC4, ENSG00000201078, MTHFD2, MIR451B, ZNF426, MIR3663, MEMO1P4, ENSG00000215905, HIC2, IQCH, BRPF1, ENSG00000236658, CDC37L1-DT, IQUB, TENT5D, PABIR1, ECE1, ENSG00000254483, AL355312.2, PRPF38B, MYSM1,
UBR3, DHRS1, GLCE, SLC4A8, ATF3, SNX10-AS1, PICK1, ZNF496, ENSG00000257611, SDCCAG8, RNF32, ENSG00000250913, LINC02798, ARMCX5-GPRASP2, ENSG00000254678, ENSG00000257681, AKAP8, FEV, C2orf68, AP000350.5, ENSG00000262633, ABHD14B, CHST14, BIRC7, ENSG00000283196,
SLC39A14, AREL1, NUDT4, SRSF2, SHC1, SPEN, EED, ENSG00000255254, PHKG2, CHD2, AC091564.6, ADAMTSL5, ENSG00000225727, ENSG00000251661, HYCC2, COX7C, FASTKD1, POLG, ITLN2, MRPL33, MTIF2, SUCLA2-AS1, NIBAN3, HSPA5-DT, LETMD1,
ENSG00000213120, MYT1L, LOC124901405, GRPEL2, BPIFB3, ENSG00000260342, PLEKHA1, RNF216, TADA3, ARFGEF2, KLHL12, RNVU1-19, SRC, LINC01409, ZNF19, CLDN7, AC020743.2, ENSG00000254367, INPP5K, ENSG00000227775, CLN8, MAPKAPK5, MAP2K5-DT, ZNF837, SPAST,
MIR4757, OTUB2, XPOT, ENSG00000064489, RNU6-8, NHLRC3, CEP78, LIX1L-AS1, ENSG00000275386, ATP2C2, CD109, ENSG00000283411, ENSG00000238164, EIF2S1, INTS14, ZNF391, RFC5, TENT4A, LOC127814295, ENSG00000262481, NEUROG2-AS1, CAD, ERBB2, EBP, ZC2HC1A,
ENSG00000227728, PSG2, PTDSS2, SNAP23, DNAJC9, DNM1L, SCAF8, RLF, SP100, DUS4L, MIR6779, ARHGAP21, DDX39B-AS1, SOCS2-AS1, QNG1, RSL24D1, ENSG00000204709, MSH3, ZWILCH, ENSG00000239227, NCDN, AC034102.3, TUT7, FUNDC2, ENSG00000259060,
CIB4, ZFYVE1, FLYWCH1, DMC1, EPM2A, CEBPZ, ENSG00000267059, SH3YL1, SNX12, C6orf62, MRPL21, PGM5P2, METTL14-DT, ZNF768, SGO2, RAET1E, FLNB, ETNK1-DT, TMEM41B, MUS81, AK3, ZKSCAN1, HILPDA-AS1, SLU7, CCDC91,
PARP12, NDUFB10, ARPC2, NQO2-AS1, ENSG00000275414, TRPC6P1, MAP7D1, TTC19, COIL, LOC102723305, COA4, ENSG00000260774, RTL10, ENSG00000258186, TNKS, MOCS2, PNP, AP000692.2, AAMP, RDH8, PHACTR2, TMEM33, TBCK, GRM1, BLTP2,
CDK9, MRAP2, EOLA1, ENSG00000215184, CCNDBP1, PUF60, RNU6-548P, HTR5A, ELOA, RPS6KB2, HNRNPC, DNAJC11, MIR4696, MDM4, KDELR2, ENSG00000257666, RAB27A, ENSG00000274086, LINC01523, EOLA1-DT, NME7, OPLAH, DMXL1, ENSG00000272410, IMP3,
INSR, AL139099.2, NDUFA13, CRYZL1, RBM25, HGS, ACBD3, SNHG5, ALDH1B1, POC5, PTPN4, CYREN, ENSG00000214243, ZNF510, ENSG00000242687, ENSG00000267261, KIF13A, GGT1, AL034428.1, FAM133B, ENSG00000226314, ZNF383, EXTL2, WFDC3, ALDH7A1P1,
ENTR1, HAS1, DCTN5, GNB4, BPIFB1, DEDD2, SOX8, EMC1-AS1, ENSG00000226435, CASD1, ENSG00000262099, GFOD3P, SHBG, ZNF747, CALY, NUDT16-DT, PTER, SLC37A3, AC025871.2, CCT6B, AL357673.2, YJU2B, ENSG00000249738, ANKRD26, DAGLB,
ENSG00000268364, SNORD116-1, PSMB10, ATP5MF, AC010487.3, DELE1, ARPC4, CDH5, CAMKMT, TPM1, ENSA, ACAA2, SH3GL3, TRAPPC3, ALKBH3, ENSG00000245552, AGO1, ADCY3, OR2V2, CFAP36, PLCD1, AC008875.1, AC025262.1, CSTF3-DT, C7orf78,
PNRC1-DT, RASA1, CABP2, TRIM32, RPL34P24, CC2D2A, FERRY3, MED25, WNT7A, STK11IP, B3GALNT1, ENSG00000234168, EIF4A2, ZZEF1, DBNL, XPA, SPRY2, PTPN7, MED24, ENSG00000257564, DHPS, AC087623.1, PANX1, SNORD54, TRBV6-8,
PABPC4, ENSG00000231441, ENSG00000275673, PPT2, AC120024.1, MIR4695, DNTTIP2, PCMTD2, DNAI1, ZFR, ASF1B, PSMG2, FGD4, AC040934.1, NCKAP1, MCM3AP, EXOC3, ZNF358, PNPLA1, MPND, MED16, EIF3H, NEBL, FBXL19-AS1, PDS5B,
XRCC4, HIBADH, PRKCI, MCPH1-DT, GPR68, BMP2K, VRK1, ENSG00000237236, GLI3, CFAP298, CHRNA5, HECTD4, RNASEH2C, VCPKMT, NPAT, ENSG00000270666, PSMD13, ENSG00000158747, RNA5SP396, ZNF134, C16orf95-DT, CRK, GPRIN1, CCDC51, TIMM23B,
RIC1, ENSG00000267581, AC114956.1, TVP23C-CDRT4, SH3BP5, PCLAF, RELCH, ENSG00000233711, TMEM161B-DT, OLFM2, PAEPP1, AC079949.2, WDPCP, TRMT13, ENSG00000228613, DIMT1, SERINC1, TOR2A, PLAGL2, NARS2, DNAJC2, AC245052.1, DRAXIN, ENGASE, PSD3,
IRS2, BUB3, GFOD2, SUPT4H1, COMMD2, HAVCR2, SPNS1, ATP5IF1, GNPDA1, ENSG00000197214, WDR73, LOC107985433, C1D, TRAF3IP2-AS1, APCDD1, AUNIP, SMIM2-AS1, NEK9, CDKL1, AGPAT3, ZFAND2A-DT, FBRSL1, C12orf60, ENSG00000277413, PIP4P1,
CTSBP1, MSI1, TXN2, KLB, KRTAP10-10, RALGDS, CPLANE2, OR1F1, ENSG00000214189, OMA1, ENSG00000213160, NIT2, SLC71A2, CDK7, PSMG1, ENSG00000219201, SDF2, VAMP7, HCAR2, SLC25A25, COPS2, CALR, RAD9B, CORO1B, WDR3,
ENSG00000230061, POLA2, MINPP1, TRAPPC11, SPC25, MXD4, NUDC, ANKS3, ZNF18, XRN2, CHD1L, TMEM106B, RARS2, RAD18, FBXW8, PTPRB, LRIG2, PRDM16, ENSG00000280987, PARP16, RNF11, OSGEPL1-AS1, FAM86HP, GRIN2A, WDR53,
ERCC6, RPL36, MIEF2, GLUL, ENSG00000264187, HSPH1, CSTF3, POLI, ENSG00000256966, ENSG00000267561, SUV39H2, FHL3, C9orf72, MIR4449, MALRD1, NETO2, TXLNA, KIAA1191, SMCHD1, SELENOH, GUF1, STARD3NL, CWC15, GRHPR, UBE2H,
RNU6-1084P, RAD23A, SREBF1, ENSG00000226803, ENSG00000256292, SLC39A6, SNORA14B, ENSG00000255339, SYNCRIP, KXD1, LOC124900887, EEF1AKMT2, TM7SF3, KDM4C, RBM34, USP19, RPL31P32, ENSG00000265794, PNKD, ZNF622, UBR4, EMILIN3, AZU1, AL731577.2, C19orf48P,
ENSG00000260905, PAM16, NUP43, EFNB2, TLE4, ENSG00000224204, MTMR1, PEX10, NUDT7, LOC124902826, PDE9A, TIA1, RIPOR3, EBAG9, DPCD, MAP3K14, VIM-AS1, BCL2L2-PABPN1, TNFRSF4, PRPF40B, HSPE1-MOB4, ENSG00000260269, MTHFD1L, MIR4258, ENSG00000255507,
ENSG00000255400, AC073896.4, ADK, TRBV7-2, CD164, ENSG00000258033, ENSG00000273217, ENSG00000225880, RNF157, PFDN2

Factor: MAPK14 (mitogen-activated protein kinase 14)
